Ndc80 complex
Macaca mulatta, Gene Ontology annotations

An essential outer kinetochore complex involved in the attachment of microtubule ends to the chromosomes during mitosis.

Identifier: GO:0031262
Synonyms: Nuf2-Ndc80 complex
Parent terms: is a protein-containing complex; part of outer kinetochore
Aspect: cellular component
Evidence codes: IBA biological aspect of ancestor; IEA electronic annotation

Genes annotated directly (4):
- NUF2 (NUF2 component of NDC80 kinetochore complex): part of, IBA; IEA
- SPC25 (SPC25 component of NDC80 kinetochore complex): part of, IEA; IBA
- NDC80 (NDC80 kinetochore complex component): part of, IBA; IEA
- SPC24 (SPC24 component of NDC80 kinetochore complex): part of, IBA; IEA
